# distal tip cell migration variant WBPhenotype:0000195

Organism: Caenorhabditis elegans
Source: WormEnrichr library Phenotypes WormBase 2018
Set type: genes associated with a phenotype

Genes (163):
abi-1, act-1, act-2, act-3, act-4, adn-1, adn-2, apc-17, apc-2, arf-5, blmp-1, C24D10.4, C43F9.18, C49A1.11, cacn-1, cbp-1, ccdc-55, cct-1, cct-8, cdc-42, ced-10, ced-12, ced-5, clr-1, cogc-1,
cogc-2, cogc-3, cogc-4, cogc-5, cogc-6, cogc-8, cyd-1, D1069.3, dbl-1, dcaf-13, dig-1, dnj-22, dyn-1, efn-2, eif-2Bdelta, emb-9, erm-1, eya-1, F55F10.1, F58A4.1, figl-1, gex-3, glb-4, glr-7, gon-1,
gon-14, H06I04.3, hlh-12, hlh-2, hpo-18, hst-2, icd-1, icd-2, ifc-2, ina-1, K09E4.1, K12C11.6, let-2, let-765, lin-42, lin-5, mab-31, mcm-7, mdt-10, mec-8, mig-15, mig-18, mig-2, mig-36, mig-37,
mig-38, mig-39, mig-5, mig-6, mix-1, mrpl-2, mrps-30, mtm-1, ndc-80, nhr-25, nifk-1, noca-1, npp-10, npp-6, npp-9, nsun-1, pat-2, pat-3, pfd-6, pha-1, pro-1, prp-17, prp-6, prp-9, psf-1,
pst-1, pyp-1, R02F2.7, rab-6.2, rab-8, rac-2, rac-3, rbd-1, rbx-2, rhgf-3, rnf-121, rnf-5, rpap-2, rpb-8, rpl-11.1, ruvb-1, sdn-1, smc-4, snr-5, sop-2, sor-1, sor-3, src-1, srf-4, srf-8,
srf-9, suex-2, symk-1, sys-1, tba-1, tba-2, tba-4, tbb-1, tbb-2, tbg-1, tln-1, tra-1, tra-2, ttr-39, tyra-3, uba-2, ufl-1, ula-1, unc-112, unc-129, unc-32, unc-5, unc-52, unc-6, unc-73,
uso-1, vab-1, vab-10, vab-3, vpr-1, vps-35, xpo-2, Y19D2B.1, Y47G6A.30, Y51H7C.41, Y71F9AM.8, Y73E7A.8, zen-4
